monoatomic cation channel activity
Homo sapiens, Gene Ontology annotations

Enables the energy-independent facilitated diffusion of a monoatomic cation through a transmembrane aqueous pore or channel.

Identifier: GO:0005261
Synonyms: cation diffusion facilitator activity
Parent terms: is a monoatomic ion channel activity; is a monoatomic cation transmembrane transporter activity
Child terms with annotated genes: calcium channel activity (118); potassium channel activity (122); sodium channel activity (49); proton channel activity (28); voltage-gated monoatomic cation channel activity (144); temperature-gated cation channel activity (2); ligand-gated monoatomic cation channel activity (137); mechanosensitive monoatomic cation channel activity (8); osmolarity-sensing monoatomic cation channel activity (6)
Aspect: molecular function
Evidence codes: EXP inferred from experiment; IBA biological aspect of ancestor; IDA direct assay; IEA electronic annotation; IMP mutant phenotype; ISS sequence or structural similarity; NAS non-traceable author statement

Genes annotated directly (17):
- GRIN3B (glutamate ionotropic receptor NMDA type subunit 3B): enables, ISS
- PKD1L3 (polycystin 1 like 3, transient receptor potential channel interacting): contributes to, ISS
- MCOLN1 (mucolipin TRP cation channel 1): enables, NAS PMID:11030752; IEA
- P2RX1 (purinergic receptor P2X 1): enables, IDA PMID:8834001; IEA
- NALCN (sodium leak channel, non-selective): enables, IEA; ISS; IBA
- TRPM2 (transient receptor potential cation channel subfamily M member 2): enables, IMP PMID:27068538
- TRPV4 (transient receptor potential cation channel subfamily V member 4): enables, IDA PMID:12724311; IEA
- SLC6A4 (solute carrier family 6 member 4): enables, ISS; IEA
- TRPC6 (transient receptor potential cation channel subfamily C member 6): enables, IDA PMID:19936226; IDA PMID:23291369
- TRPM3 (transient receptor potential cation channel subfamily M member 3): enables, IDA PMID:15824111
- PKD2 (polycystin 2, transient receptor potential cation channel): enables, IMP PMID:29899465
- TRPV2 (transient receptor potential cation channel subfamily V member 2): enables, IDA PMID:10201375; IEA
- PIEZO1 (piezo type mechanosensitive ion channel component 1 (Er blood group)): enables, ISS
- PKD1 (polycystin 1, transient receptor potential channel interacting): contributes to, IBA | enables, IEA
- TRPC4 (transient receptor potential cation channel subfamily C member 4): enables, IDA PMID:39478185
- PKD2L1 (polycystin 2 like 1, transient receptor potential cation channel): contributes to, IEA | enables, IDA PMID:17944866; IDA PMID:30004384; IEA
- TRPC1 (transient receptor potential cation channel subfamily C member 1): enables, EXP PMID:18995841

Genes annotated directly: enables, IEA (20):
ASIC1, ASIC2, ASIC3, GRIN2A, GRIN2C, GRIN2D, MCOLN2, MCOLN3, SCN10A, SCN11A, SCN1A, SCN2A, SCN3A, SCN4A, SCN5A, SCN7A, SCN8A, SCN9A, TRPM6, TRPV3

Genes annotated directly: enables, IBA (7):
CALHM1, CALHM2, CALHM3, CALHM4, CALHM5, CALHM6, UNC80

Complexes and other annotated entities (5):
- Nax cation channel complex, SCN3B-SCN4B variant: enables, NAS PMID:35301303
- Inward rectifying potassium channel complex, Kir6.2-SUR2A: enables, ISS (has input rubidium(1+); part of response to ATP) PMID:26621776
- Nax cation channel complex, SCN1B-SCN4B variant: enables, NAS PMID:35301303
- Nax cation channel complex, SCN1B-SCN2B variant: enables, NAS PMID:35301303
- Nax cation channel complex, SCN2B-SCN3B variant: enables, NAS PMID:35301303

Further genes annotated to more specific terms (290):
ABCC8, ABCC9, ANO1, ANO10, ANO6, ANO9, AQP1, ASIC4, ASIC5, ATP5F1A, ATP5F1B, ATP5F1C, ATP5F1D, ATP5F1E, ATP5F1EP2, ATP5MC1, ATP5ME, ATP5MF, ATP5MG, ATP5MGL, ATP5PB, ATP5PD, ATP5PF, ATP5PO, ATP6V0C,
BEST2, BNIP1, CACHD1, CACNA1A, CACNA1B, CACNA1C, CACNA1D, CACNA1E, CACNA1F, CACNA1G, CACNA1H, CACNA1I, CACNA1S, CACNA2D1, CACNA2D2, CACNA2D3, CACNA2D4, CACNB1, CACNB2, CACNB3, CACNB4, CACNG1, CACNG2, CACNG3, CACNG4,
CACNG5, CACNG6, CACNG7, CACNG8, CATSPER1, CATSPER2, CATSPER3, CATSPER4, CCDC51, CCT8L2, CHRFAM7A, CHRNA1, CHRNA10, CHRNA2, CHRNA3, CHRNA4, CHRNA5, CHRNA6, CHRNA7, CHRNA9, CHRNB1, CHRNB2, CHRNB3, CHRNB4, CHRND,
CHRNE, CHRNG, CNGA1, CNGA2, CNGA3, CNGA4, CNGB1, CNGB3, CUL5, FAIM2, GHITM, GPM6A, GRIA1, GRIA2, GRIA3, GRIK1, GRIK2, GRIK3, GRIK4, GRIK5, GRIN1, GRIN2B, GRIN3A, GRINA, GRM7,
HCN1, HCN2, HCN3, HCN4, HTR3A, HTR3B, HTR3C, HTR3D, HTR3E, HVCN1, ITPR1, ITPR2, ITPR3, KCNA1, KCNA10, KCNA2, KCNA3, KCNA4, KCNA5, KCNA6, KCNA7, KCNAB1, KCNAB2, KCNAB3, KCNB1,
KCNB2, KCNC1, KCNC2, KCNC3, KCNC4, KCND1, KCND2, KCND3, KCNE1, KCNE2, KCNE3, KCNE4, KCNE5, KCNF1, KCNG1, KCNG2, KCNG3, KCNG4, KCNH1, KCNH2, KCNH3, KCNH4, KCNH5, KCNH6, KCNH7,
KCNH8, KCNIP2, KCNJ1, KCNJ10, KCNJ11, KCNJ12, KCNJ13, KCNJ14, KCNJ15, KCNJ16, KCNJ18, KCNJ2, KCNJ3, KCNJ4, KCNJ5, KCNJ6, KCNJ8, KCNJ9, KCNK1, KCNK10, KCNK12, KCNK13, KCNK15, KCNK16, KCNK17,
KCNK18, KCNK2, KCNK3, KCNK4, KCNK5, KCNK6, KCNK7, KCNK9, KCNMA1, KCNMB1, KCNMB2, KCNMB3, KCNMB4, KCNN1, KCNN2, KCNN3, KCNN4, KCNQ1, KCNQ2, KCNQ3, KCNQ4, KCNQ5, KCNS1, KCNS2, KCNS3,
KCNT1, KCNT2, KCNU1, KCNV1, KCNV2, LRRC26, LRRC38, LRRC52, LRRC55, MCU, MT-ATP6, MT-ATP8, NCS1, NOX5, OPRM1, ORAI1, ORAI2, ORAI3, OTOP1, OTOP2, OTOP3, P2RX2, P2RX3, P2RX4, P2RX5,
P2RX6, P2RX7, PANX1, PANX3, PIEZO2, PKD1L1, PKD1L2, PKD2L2, PKDREJ, PSEN1, RYR1, RYR2, RYR3, SCN2B, SCN3B, SCN4B, SCNN1A, SCNN1B, SCNN1D, SCNN1G, SEC61A1, SHROOM2, SLC24A1, SLC24A2, SLC24A3,
SLC24A4, SLC24A5, SLC4A11, SLC7A11, SNAP25, STIM2, STING1, TMBIM1, TMBIM4, TMBIM6, TMC1, TMC2, TMCO1, TMEM109, TMEM150C, TMEM175, TMEM37, TMEM38A, TMEM38B, TMEM43, TMEM63A, TMEM63B, TMEM63C, TPCN1, TPCN2,
TRPA1, TRPC3, TRPC4AP, TRPC5, TRPC7, TRPM1, TRPM4, TRPM5, TRPM7, TRPM8, TRPV1, TRPV5, TRPV6, TSPOAP1, ZACN
